Organism: Homo sapiens
Source: ChEA3 tissue library, breast
Content: genes co-expressed with the factor in samples of this tissue

Co-expressed genes (300):
FERRY3, CYP2C61P, ZNF169, AKNAD1, KRT18P29, SERPINA13P, CELP, NANOS2, STK31, ANKRD62, CTB-60E11.12, BPIFC, FAM231C, CTD-3051L14.13, APOL5, MAGEB3, ZNF534, AC006499.5, HMHB1, TUBBP8, RP4-775D17.1, OR51A9P, ECEL1P1, HMGA1P7, RP11-745K9.2,
OR2T1, RP11-726G23.11, RP11-272J7.6, IGKV1OR2-3, IGHV3-57, RP11-586K12.5, CSH1, AC006499.4, MAGEA7P, TMEFF2, OR51A6P, RP3-358H7.1, SNAI1P1, RP4-659I19.1, CSH2, TBC1D3P2, RP11-485B17.9, GAPDHP49, AC006509.4, FAM166AP9, RP11-537I16.2, SKOR1, HAUS1P3, RP11-282M16.1, RP11-944L7.6,
RP11-14J7.7, DPP3P1, ZYG11AP1, RP11-231P20.6, TRAV22, CCDC42, CTD-2183H9.7, OR51C4P, AC018880.1, RP11-615J4.4, RP11-145A3.4, IFIT1P1, AC092570.3, VN1R7P, RP11-192I24.1, ARF4P3, CTD-2224J9.7, KRT18P15, MTCO2P31, CRYGC, AQP7P3, RP11-1315F8.2, PSAPL1, PGBDF, RPL35P9,
CCND2P1, AC007016.3, WFDC5, RANP7, RP11-195F19.5, AVP, CDX1, RP11-364B14.3, OR4K4P, CH17-53B9.4, DRD5P1, SMARCE1P2, AC009948.7, OR4F21, OTUD7A, CPA1, RP11-460B17.1, TERF1P3, RP3-431A14.4, DRD5, RP11-63P12.2, RP3-468B3.4, CTD-2299I21.1, RABAC1, PLA2G2C,
RP11-326I11.1, IGLV3-29, WDR95P, CT47A1, RP11-72M10.5, ST13P6, RP11-598D12.4, BTF3L4P1, AC009303.3, POM121L1P, RP11-374I15.1, FAM166AP2, RP11-549A6.1, DYNLL1P4, RPL14P5, TGFBR3L, THAP2, BTF3L4P4, CLDN24, AQP7P4, MEF2AP1, OR52J2P, TVP23BP1, IPMKP1, AC019178.2,
OR10G7, TRIM53BP, PRDX3P2, RP11-323K10.1, PUDPP2, DIPK1C, SETP21, OR5P4P, RP11-157E21.2, SERPINA9, PRR23D1, FCHO1, PPIAP10, PRR23D2, CAMKMT, RP11-529I21.2, GPR32P1, RP11-244E17.1, RP11-1223D19.5, BCAP31P2, RP11-1006G14.5, PEX12, AC009477.7, PIK3IP1, POM121L8P,
HNRNPA1P43, AC013467.1, CTC-463N11.1, RP11-864N7.1, OR4A8, CRP, RP13-565O16.2, BRS3, RP11-244F12.1, DNAH7, SLC2A6, TRIM43CP, UNC119, MRTFA, FAM90A13, ELK2AP, KRT84, RP11-454P7.3, GOLGA8T, SLCO1A2, CLUHP4, GNPATP, RP11-64K10.1, OR5K1, KRTAP5-2,
RP11-386I14.2, CNGA4, EI24P3, RP11-421N10.1, HPCAL4, TOR2A, SIDT1, RHO, TRBV4-2, C10orf71, RP11-690I21.1, CYP4F3, HSPA8P20, FTLP12, OPALIN, RP11-390M11.1, OXT, TMA16, CLXN, HMGB3P10, ELK2BP, LRRTM3, ANGPTL5, AC092646.1, KCNK17,
AANAT, OR4D11, CTD-2008P7.6, ALK, NAA16, FAM166AP10, OSM, CYP26C1, AC009945.4, MCCD1P1, AC004066.2, GALP, RRN3P2, RAB1C, CT55, SP9, SLC25A39P1, TRBV6-2, RP11-382D8.5, SLC9C2, RP11-424E7.3, PSG8, DHH, RP11-320N7.1, RP11-266L9.3,
TRBV6-3, EEF1GP4, MMP21, HNRNPA1P66, RP11-715L17.1, GML, OXCT2P1, POU5F1B, TRIM54, OR10G4, AP000647.3, ELOCP18, KLHDC8A, RP11-90H3.1, U66059.29, RP11-189G24.2, AIPL1, IL17RA, C17orf75, RP11-744D14.1, SMIM43, RP1-19N1.1, PLK5, SH3RF3, ZDHHC15,
AC006033.22, GPR84, RP11-1042B17.2, RPS17P15, EBLN1, LDLRAD2, OR52W1, CCDC163, NKX3-2, ESRRB, PSTPIP1, P2RX5, FP325317.1, RP11-350D23.4, RPL23AP87, RP11-793L10.1, MYT1L, RP5-905H7.7, DGAT2L6, RP11-567G24.1, HNRNPA1P28, CRYGB, AOX3P, MMP20, CCDC32,
ICE2P2, CCDC120, RP11-140C5.3, RP11-302F12.2, HIGD2B, NAA30, DLEU1, RP11-114H7.2, NPY6RP, DUX4L18, OR4M1, LAMB4, OR4A40P, FAM90A12, STK10, RAD51D, ESRRAP1, FLACC1, GPR149, ARSLP1, RP11-468O2.1, NLRP5, RP11-24M17.5, ODAD1, SLC47A2

Transcription factor: NHLH2 (nescient helix-loop-helix 2)
